decreased protein localization to mitotic spindle midzone during anaphase B
Schizosaccharomyces pombe, PomBase single-locus phenotype annotations

A cell phenotype observed in the vegetative growth phase of the life cycle in which the localization of a protein to the mitotic spindle midzone is decreased during anaphase B. The mitotic spindle midzone is the area in the center of the mitotic spindle where the spindle microtubules from opposite poles overlap. Anaphase B is the stage of mitosis in which the polar microtubules elongate and the two poles of the spindle move farther apart.

Identifier: FYPO:0004833
Synonyms: decreased protein localisation to mitotic spindle midzone during anaphase B; decreased protein localization to spindle midzone during anaphase B during vegetative growth; decreased protein localization to spindle midzone during mitotic anaphase B; reduced protein localization to mitotic spindle midzone during anaphase B
Parent terms: is a abnormal protein localization to mitotic spindle
Child terms with annotated genes: decreased protein localization to mitotic spindle midzone, with protein distributed along spindle, during anaphase B (1)

Genes whose perturbation gives this phenotype (4):
- dis1 (TOG/XMAP215 microtubule plus end tracking polymerase Dis1): dis1delta (deletion, microscopy) PMID:34080538
- klp9 (kinesin-6 family microtubule motor protein Klp9): klp9-KARAKA (amino_acid_mutation, Not assayed or wild type, microscopy) PMID:31089172; klp9-delta38C (partial_amino_acid_deletion, Not assayed or wild type, microscopy) PMID:28178520; klp9delta (deletion, microscopy) PMID:28178520; 1 more
- clp1 (Cdc14 family protein phosphatase Clp1): clp1-C286S (amino_acid_mutation, Not assayed or wild type, microscopy) PMID:28178520
- mis4 (adherin Mis4): mis4-242 (amino_acid_mutation, Not assayed or wild type, microscopy) PMID:11554922
